# Toll signaling pathway

Organism: Rattus norvegicus
Source: Gene Ontology annotations
Aspect: biological process
Evidence codes: IBA biological aspect of ancestor; IDA direct assay; IEA electronic annotation; ISO sequence orthology

The series of molecular signals initiated by an extracellular ligand binding to the receptor Toll on the surface of a target cell, and ending with the regulation of a downstream cellular process, e.g. transcription.

Genes annotated directly (3):
- Traf3 (Tnf receptor-associated factor 3): involved in, IEA
- Palm3 (paralemmin 3): involved in, IBA; ISO
- Myd88 (MYD88, innate immune signal transduction adaptor): involved in, IDA PMID:14962484; IBA

Genes annotated directly: involved in, IBA (4):
Irak1, Irak4, Irak3, Irak2

Identifier: GO:0008063
Synonyms: Tl signaling pathway; Tl signalling pathway; Toll signalling pathway
Parent terms: is a cell surface receptor signaling pathway
